Disease: Elevated creatine kinase after exercise
Species: Homo sapiens
Database: DisGeNET, all sources
UMLS: C4024700
Class: Finding

Score 0.1 to 0.3 (7):
- ACADL (acyl-CoA dehydrogenase long chain)
- CACNA1S (calcium voltage-gated channel subunit alpha1 S)
- SLC25A20 (solute carrier family 25 member 20)
- DNA2 (DNA replication helicase/nuclease 2)
- RYR1 (ryanodine receptor 1)
- ACAD9 (acyl-CoA dehydrogenase family member 9)
- DPM3 (dolichyl-phosphate mannosyltransferase subunit 3, regulatory)
